# GO0060766 negative regulation of androgen receptor signaling pathway

Organism: Rattus norvegicus
Source: miEAA, miRWalk GO mature

microRNAs (3):
rno-miR-1-3p, rno-miR-206-3p, rno-miR-320-3p
